Organism: Drosophila melanogaster
Source: FlyBase phenotype annotations (phenotypic class, or the anatomical structure affected)

Genes whose perturbation gives this phenotype (1):
- pan (pangolin): pan<ER1> PMID:18202290

Phenotype: pleural membrane
Membrane that is found laterally, between the tergites, on the dorsal side, and the sternites on the ventral side of the adult external abdomen. The abdominal spiracles are found on the most anterior region of the pleural membrane.
Identifier: FBbt:00004822
Parent terms: is a multicellular structure; part of adult external abdomen
